# GOMF_PROTEIN_CONTAINING_COMPLEX_DESTABILIZING_ACTIVITY

Organism: Mus musculus
Source: MSigDB 2026.2.Mm, GO molecular function

protein-containing complex destabilizing activity

Members (19):
- Dstn (destrin)
- Fignl1 (fidgetin-like 1)
- Cfl2 (cofilin 2, muscle)
- Spast (spastin)
- Hspa8 (heat shock protein family A (Hsp70) member 8)
- Cfl1 (cofilin 1, non-muscle)
- Katnal2 (katanin p60 subunit A-like 2)
- Pcsk1n (proprotein convertase subtilisin/kexin type 1 inhibitor)
- Clpb (ClpB caseinolytic peptidase B)
- Fign (fidgetin)
- Vps4a (vacuolar protein sorting 4A)
- Mpo (myeloperoxidase)
- Notum (notum palmitoleoyl-protein carboxylesterase)
- Hspa1a (heat shock protein family A (Hsp70) member 1A)
- Fignl2 (fidgetin-like 2)
- Katnal1 (katanin p60 subunit A-like 1)
- Katna1 (katanin p60 (ATPase-containing) subunit A1)
- Nsf (N-ethylmaleimide sensitive fusion protein)
- Hspa1b (heat shock protein family A (Hsp70) member 1B)

Exact source: GO:0140776
